Organism: Drosophila melanogaster
Source: Alliance of Genome Resources disease annotations
Evidence codes: IEA electronic annotation

Associated genes (1):
- Vha55 (Vacuolar H[+]-ATPase 55kD subunit): implicated via orthology, IEA based on ATP6V1B2 (Hsa), Atp6v1b2 (Mmu)

Disease: autosomal dominant congenital deafness with onychodystrophy
A syndrome that is characterized by autosomal dominant inheritance of congenital deafness and onychodystrophy and that has material basis in heterozygous mutation in the ATP6V1B2 gene on chromosome 8p21.
Identifier: DOID:0080720
Synonyms: AUTOSOMAL DOMINANT DEAFNESS - ONYCHODYSTROPHY SYNDROME; congenital deafness, and onychodystrophy, autosomal dominant; DDOD; DDOD syndrome
Parent terms: is a autosomal dominant disease; is a physical disorder; is a syndrome; is a Malformed Nails; is a Deafness; is a Tooth Abnormalities
